# cGMP catabolic process (GO:0046069)

Organism: Homo sapiens
Source: miEAA, GO Annotations indirect mature

microRNAs (6):
hsa-let-7d-3p, hsa-miR-192-5p, hsa-miR-335-5p, hsa-miR-3619-3p, hsa-miR-4690-3p, hsa-miR-5685
